insulin receptor signaling pathway (GO:0008286)
Caenorhabditis elegans, WormEnrichr library GO Biological Process GeneRIF Predicted zscore

Set type: genes predicted for the term from their co-expression with genes already linked to it

Genes (200):
aat-5, abts-3, aex-3, arrd-6, atgp-1, B0198.3, bam-2, bug-1, C03H5.6, C26D10.6, C29H12.6, C34F6.10, cab-1, camt-1, cdka-1, cest-19, cfi-1, ckk-1, ckr-2, clip-1, cpna-5, daf-4, daf-5, dgk-1, dgk-3,
dgk-5, DH11.5, dlk-1, dmsr-1, dmsr-8, dop-2, dop-5, dyn-1, egl-10, egl-19, egl-2, egl-44, egl-8, exc-7, F10E7.9, F20D6.8, F21D12.3, F26F12.3, F28C1.3, F28E10.1, F32B5.6, F32B5.7, F33G12.6, F46G10.2, fbxl-1,
fmil-1, frm-3, frm-7, frm-8, gar-2, gbb-1, gfrl-1, gid-2, glb-24, glb-25, glc-3, gpa-7, gpcp-1, H01G02.3, H10E21.5, hda-4, hif-1, hlh-30, ida-1, ilcr-1, inx-1, ist-1, jac-1, jip-1, jnk-1,
jph-1, K02A6.3, K05F1.6, K09F5.6, kcc-2, kcnl-1, kin-1, kin-29, klc-2, klp-4, kpc-1, kvs-3, lgc-39, lin-14, lin-59, M02E1.1, M03C11.1, madd-2, marc-5, mef-2, mfsd-6, mgl-2, mgl-3, mig-38, mig-39,
miz-1, mnk-1, mpz-1, nca-2, ncr-1, ncx-4, ndrr-2, nep-11, nep-21, nep-26, nhr-1, nhr-40, nhr-88, nlp-14, nlp-8, nlr-1, nrsn-1, nrx-1, nssp-70, olrn-1, pde-1, pde-3, pde-4, pdfr-1, pef-1,
pitp-1, plc-1, plx-2, prhg-1, ptl-1, ptp-1, ptp-3, qui-1, R05G6.10, R06C1.6, rbf-1, rga-6, rgs-6, rimb-1, rpm-1, saeg-1, seb-3, sem-4, sipa-1, slo-1, sma-9, spv-1, sup-37, syd-1, T04C9.1,
T12A7.2, T13H5.1, T28D6.4, T28D6.5, tax-6, tent-5, toe-4, tom-1, tpa-1, trk-1, trp-2, tub-2, twk-2, unc-1, unc-10, unc-103, unc-104, unc-13, unc-14, unc-16, unc-18, unc-2, unc-36, unc-41, unc-43,
unc-44, unc-49, unc-51, unc-53, unc-64, unc-7, unc-70, unc-73, unc-79, unc-80, unc-9, vhp-1, VM106R.1, W06H8.6, wdfy-3, xbx-5, Y39G10AR.11, Y43F8C.3, Y54G2A.26, Y64G10A.7, zag-1, ZC443.3, ZC581.9, zfh-2, zfp-1
